# PMC3853418-1756-8935-6-34-S3.pdf-1-IRX2 IRX2

Organism: Homo sapiens
Source: Enrichr library Rummagene transcription factors
Set type: gene sets mined from supplementary tables of open-access papers
Resource: https://rummagene.com/

Genes (46):
- AUTS2 (activator of transcription and developmental regulator AUTS2)
- BMP7 (bone morphogenetic protein 7)
- CALML3 (calmodulin like 3)
- CCNA1 (cyclin A1)
- CEMIP (cell migration inducing hyaluronidase 1)
- CRABP2 (cellular retinoic acid binding protein 2)
- CRIP2 (cysteine rich protein 2)
- CX3CL1 (C-X3-C motif chemokine ligand 1)
- CXCL10 (C-X-C motif chemokine ligand 10)
- CYP26B1 (cytochrome P450 family 26 subfamily B member 1)
- DPYSL3 (dihydropyrimidinase like 3)
- EGR1 (early growth response 1)
- EMP3 (epithelial membrane protein 3 (MAM blood group))
- GJB2 (gap junction protein beta 2)
- H1-2 (H1.2 linker histone, cluster member)
- H2AC18 (H2A clustered histone 18)
- H2AC19 (H2A clustered histone 19)
- H2AC4 (H2A clustered histone 4)
- H2AC8 (H2A clustered histone 8)
- HSPB1 (heat shock protein family B (small) member 1)
- IFI44 (interferon induced protein 44)
- IRF7 (interferon regulatory factor 7)
- ISG15 (ISG15 ubiquitin like modifier)
- ISG20 (interferon stimulated exonuclease gene 20)
- KLHL35 (kelch like family member 35)
- KRTCAP3 (keratinocyte associated protein 3)
- LAMC3 (laminin subunit gamma 3)
- LY6D (lymphocyte antigen 6 family member D)
- LYPD3 (LY6/PLAUR domain containing 3)
- MGMT (O-6-methylguanine-DNA methyltransferase)
- MLLT11 (MLLT11 transcription factor 7 cofactor)
- NAB1 (NGFI-A binding protein 1)
- NKD2 (NKD inhibitor of Wnt signaling pathway 2)
- NOTCH3 (notch receptor 3)
- ODC1 (ornithine decarboxylase 1)
- PLEKHG4 (pleckstrin homology and RhoGEF domain containing G4)
- PROS1 (protein S)
- PTHLH (parathyroid hormone like hormone)
- PTPRZ1 (protein tyrosine phosphatase receptor type Z1)
- RAB7B (RAB7B, member RAS oncogene family)
- RPP25 (ribonuclease P/MRP subunit p25)
- SERPINB13 (serpin family B member 13)
- SLC4A11 (solute carrier family 4 member 11)
- SPOCK1 (SPARC (osteonectin), cwcv and kazal like domains proteoglycan 1)
- TPM2 (tropomyosin 2)
- VSNL1 (visinin like 1)

Study: PMC3853418
